Organism: Rattus norvegicus
Source: Gene Ontology annotations
Aspect: cellular component
Evidence codes: IEA electronic annotation; ISO sequence orthology; ISS sequence or structural similarity

Genes annotated directly (3):
- Prpf31 (pre-mRNA processing factor 31): part of, IEA; ISO
- LOC120096423: part of, IEA
- Snu13 (small nuclear ribonucleoprotein 13): part of, ISS; ISO

GO term: U4atac snRNP
A ribonucleoprotein complex that contains small nuclear RNA U4atac, a heptameric ring of Sm proteins, as well as several proteins that are unique to the U4atac snRNP, most of which remain associated with the U4atac snRNA both while the U4atac snRNP is free or assembled into the U4atac/U6atac complex or into a series of spliceosomal complexes.
Identifier: GO:0005690
Synonyms: snRNP U4atac
Parent terms: is a spliceosomal snRNP complex
